Organism: Homo sapiens
Source: CellMarker 2.0
Tissue: Breast
Condition: Triple-negative breast cancer

Marker genes (1):
- PECAM1 (platelet and endothelial cell adhesion molecule 1): experiment (PMID 32790115)

Cell type: Endothelial cell, Breast, Triple-negative breast cancer
Cell Ontology: CL:0000115
Papers: Stromal cell diversity associated with immune evasion in human triple-negative breast cancer. The EMBO journal 2020 (PMID 32790115)
